Organism: Xenopus tropicalis
Source: Gene Ontology annotations
Aspect: molecular function
Evidence codes: IBA biological aspect of ancestor; IEA electronic annotation

Genes annotated directly (3):
- hs3st1: enables, IEA; IBA
- hs3st1l: enables, IEA; IBA
- hs3st5: enables, IEA; IBA

Genes annotated directly: enables, IBA (4):
- hs3st3a1
- hs3st6
- LOC116407726 (uncharacterized LOC116407726)
- LOC116408044

GO term: [heparan sulfate]-glucosamine 3-sulfotransferase activity
Catalysis of the reaction: alpha-D-glucosaminyl-[heparan sulfate](n) + 3'-phosphoadenylyl sulfate = 3-sulfo-alpha-D-glucosaminyl-[heparan sulfate](n) + adenosine 3',5'-bisphosphate + H+.
Identifier: GO:0008467
Parent terms: is a heparan sulfate sulfotransferase activity
